Signature: StemCell_Lim08_23genes
Species: Homo sapiens
Database: GeneSigDB
Description: Table 5 Genes associated with transcription regulator activity
Tissue: Stem Cell
Study organism: Human
Platform: affy_U133Plus2
Source paper: PMID 18510698, Table51

Genes (23):
CDKN2C, CEBPD, ERG, GATA1, GFI1B, GTF2A1, GTF2E1, HEXIM1, HIPK2, HOXA10, HOXA4, IRX3, JUN, MAFG, MEF2C, MEIS3P1, NFIB, PDLIM1, PIR, RUNX2, TCF7L2, ZFPM1, ZNF175
